# familial partial lipodystrophy type 4

Organism: Mus musculus
Source: Alliance of Genome Resources disease annotations
Evidence codes: IEA electronic annotation

A familial partial lipodystrophy characterized by autosomal dominant inheritance of loss of subcutaneous adipose tissue primarily from the lower limbs, insulin-resistant diabetes mellitus, hypertriglyceridemia, and hypertension that has material basis in mutation in the PLIN1 gene on chromosome 15q26.

Associated genes (1):
- Plin1 (perilipin 1): implicated via orthology, IEA based on PLIN1 (Hsa)

Identifier: DOID:0070205
Synonyms: familial partial lipodystrophy associated with PLIN1 mutations; FPLD4; PLIN1-RELATED CONDITION; PLIN1-related familial partial lipodystrophy; PLIN1-related FPLD
Parent terms: is a familial partial lipodystrophy; is a autosomal dominant disease
